# abnormal endocrine pancreas physiology

Organism: Mus musculus
Source: Mouse Genome Informatics, Mammalian Phenotype annotations of single-gene genotypes

any functional anomaly of the smaller portion of the pancreas that secretes a number of hormones into the blood stream that are produced by the cells in the islets of Langerhans

Genes whose perturbation gives this phenotype (3):
- Rbm4 (RNA binding motif protein 4): Rbm4<tm1Wtarn>/Rbm4<tm1Wtarn> PMID:23129807
- Gpr27 (G protein-coupled receptor 27): Gpr27<tm1Tac>/Gpr27<tm1Tac> PMID:32221326
- Chgb (chromogranin B): Chgb<tm1Ribo>/Chgb<tm1Ribo> PMID:20126668

Further genes annotated to more specific terms (174):
Abcc8, Abhd6, Ace, Adipoq, Adra1b, Afmid, Akap5, Aldh1b1, Alx3, Ank2, Anxa7, Aqp7, Arfgef3, Atf4, Atxn2, Bad, Bmal1, C1qtnf5, C1qtnf9, Cacna1d, Cacna1e, Cadm1, Cadps2, Cartpt, Ccdc80,
Cdkal1, Ceacam2, Chrm3, Cisd2, Clock, Col5a3, Cyb5r4, Dach1, Dbh, Dhtkd1, Dpp4, E2f1, Eif2ak3, Eif2s1, Ero1b, Esr2, Fam3b, Fem1b, Ffar1, Ffar4, Fkbp1b, Foxa1, Gal, Gast, Gcgr,
Gck, Gem, Ghrl, Gjd2, Glis3, Gnao1, Gpd2, Gper1, Gpr142, Gpr68, Hadh, Hhip, Hint2, Hipk3, Hmga1, Hnf1a, Hnf1b, Hprt1, Ifng, Il6, Ilrun, Ins2, Insm1, Insr, Irs1,
Irs2, Itpr1, Kcnb1, Kcnh6, Kcnj11, Kcnk16, Kl, Kmt2b, Lep, Lepr, Lpin1, Lrp5, Mafa, Mapk13, Mapk14, Mapk8, Mir184, Mir375, Mirc13, Mirc36, Mnx1, Mpc2, Mpg, Myd88, Myrip,
Myt1, Nampt, Nkx2-2, Nkx6-1, Nnat, Nnt, Oprm1, Or12d17, P2ry14, Pask, Pbx1, Pcsk2, Pde3b, Pdx1, Pdzd2, Pfkm, Pgr, Phpt1, Pik3cb, Pik3r1, Ppm1d, Prkaa2, Prkag2, Prkcd, Prlr,
Pttg1, Rab37, Rai1, Rapgef3, Rapgef4, Rarres2, Rims2, Ripply3, Rnf213, Rph3al, Rpl13a, Rps6, Rps6kb1, Samd4, Sec61a1, Sertad1, Sgms1, Sgpp2, Sidt2, Sirt1, Slc2a4, Slc30a8, Slc39a8, Slc8a1, Slc9b2,
Snap25, Sox4, Sphkap, Spop, Sstr5, Stat4, Stxbp3, Sytl1, Sytl4, Tcirg1, Tgfbi, Thra, Tlr2, Tlr3, Tpcn2, Trh, Trib3, Ucn3, Unc13a, Uox, Upk1a, Vamp4, Wdr13, Wfs1

Identifier: MP:0010147
Parent terms: is a abnormal pancreas physiology; is a abnormal endocrine gland physiology
Child terms with annotated genes: abnormal pancreatic beta cell physiology (172); abnormal pancreatic alpha cell physiology (18); abnormal pancreatic delta cell physiology (3); abnormal PP cell physiology (1); abnormal pancreatic endocrine progenitor cell physiology (2)
